# SGK494 IDG kinase ARCHS4 coexpression

Organism: Homo sapiens
Source: Enrichr library ARCHS4 IDG Coexp
Set type: genes whose expression correlates most with the named gene across public RNA-seq samples
Resource: http://amp.pharm.mssm.edu/archs4

Genes (299):
ABC7-42418200C9.1 AC005752.10 AC006509.7 AC008686.1 AC016712.1 AC073055.2 AC073065.3 AFG2A AFMID ALG14 ANK3 AP4S1 APOBEC3D APOOL ARHGEF26 ARID3A ARIH1 ASPA ATAD3C ATP1A4 AVL9 BCDIN3D BMPR1B BPNT1 BTBD7P1
BTN3A2 C10orf67 C1orf167 C2orf92 C4orf36 CA5A CACNA1A CACNA1D CCNB3P1 CCNI2 CD47 CDKL1 CEP41 CEP43 CHST12 CHST5 CHST6 CIBAR1P2 CICP27 CMB9-22P13.1 CNNM2 CNR2 CNTLN COA8 COG7
COMMD4 CPEB1 CRX CSF2RA CTC-281F24.3 CTD-2299E8.1 CTD-2521M24.4 DCUN1D3 DMAC2L DNAJB5P1 DNASE1 DNMT3A DPP6 EEF1A1P31 EFCAB11 EML6 EMX2 ERCC4 FADS3 FAM107A FAM124A FAM184B FBXL20 FBXO48 FKBP9P1
FOXP1 GBP1P1 GCM1 GDPGP1 GMFB GPLD1 GPM6A GPR155 GPR35 GPR85 GTF2H5 GTF2IP13 H4C15 HCAR1 HEPACAM HINFP HMGN1P14 HNRNPA1P40 HNRNPA1P54 HS3ST1 HTATSF1P1 IBA57 ITPRIPL1 IZUMO2 KB-1980E6.2
KCNG4 KCNJ2 KCNJ3 KCTD19 KIAA1210 KIR3DX1 KLLN LIPH LLNLF-187D8.1 LMOD3 LPIN3 LRRC37A LRRC69 LRRC74B LYPD4 LYRM1 LYRM4 MACC1 MARCKSL1P2 MARVELD2 MARVELD3 MAS1 MAST4 MCF2L2 MDM4
ME2 MED19 MEMO1 METTL16 MIX23 MIXL1 MLLT3 MMAB MOGAT3 MORN3 MPLKIP MPV17L MRPS17P1 MTHFD2P1 MYO15A MYO3B NAALADL2 NABP1 NCR1 NDUFV3 NEGR1 NEK8 NEUROD2 NIFKP4 NOG
NOVA2 NOX4 NPFFR1 NTNG1 NUGGC ONECUT3 OSBPL6 PAQR7 PCDHA5 PCDHB1 PCDHGA6 PCNX2 PDCD6IPP2 PDE11A PDGFA PDZD7 PGBD4 PHC3 PIAS2 PKD1L2 PLD5 PLEKHA3 PPARA PPIL6 PRKN
PTGES3L PTGIR RAB12 RAD52 RAD54L2 RBM22P2 RHD RIC3 RILPL1 RNASEH2B RNF122 RNF24 RP1-296G17.3 RP1-34L19.1 RP11-10O17.1 RP11-111M22.2 RP11-113D6.10 RP11-113I24.1 RP11-154D6.2 RP11-15G8.1 RP11-179A10.2 RP11-229P13.2 RP11-24B13.2 RP11-290O12.1 RP11-292B8.2
RP11-307A17.2 RP11-324H7.1 RP11-334E6.2 RP11-346I3.2 RP11-354K4.1 RP11-358L22.2 RP11-43P5.1 RP11-44M6.3 RP11-473P24.2 RP11-484L7.1 RP11-503N18.5 RP11-617J18.1 RP11-628J14.1 RP11-694O4.1 RP11-820K3.2 RP11-93O17.2 RP4-569D19.5 RP5-928E24.4 RPGRIP1 RPSAP48 RSRC1 SCAND2P SCIN SCLY SIX3
SLC25A16 SLC25A45 SLC25A48 SLC26A8 SLC2A4 SLC60A2P1 SLITRK2 SLITRK4 SLITRK5 SPATA17 SPATA4 SPECC1 SRGAP1 SSTR2 STPG1 SULT1A1 SUZ12P1 TFAP4 THAP5 TIMM50 TLCD2 TMEM145 TMEM266 TNFSF13B TOX4
TPH1 TRABD2A TRIM41 TRIM72 TRIM73 TRIML2 TSLIG1 TSLIG3C TTC28 TTC39C TTPAL U2AF1L4 UBTFL9 USP8 VDAC1P8 VRK3 WIPF3 WTIP XPNPEP3 YIPF4 YWHAQP5 Z97634.3 ZBTB25 ZBTB8A ZBTB8B
ZC3H8 ZDHHC15 ZNF26 ZNF268 ZNF320 ZNF333 ZNF397 ZNF414 ZNF419 ZNF519 ZNF527 ZNF557 ZNF66 ZNF665 ZNF688 ZNF70 ZNF774 ZNF793 ZNF835 ZNF891 ZNF99 ZNG1C ZNG1E ZSWIM1
